Gene set: Proteins Involved in Hypogonadotropic Hypogonadism
Species: Homo sapiens
Database: Enrichr library Elsevier Pathway Collection
Set type: genes taking part in a curated pathway
Resource: http://www.transgene.ru/disease-pathways/

Genes (28):
ANOS1, CHD7, EMX2, FGF8, FGFR1, GNRH1, GNRHR, HS6ST1, INSR, KISS1, KISS1R, LEP, LEPR, NR0B1, NR5A1, NSMF, OTX2, PCSK1, POLR3A, POLR3B, PROK2, PROKR2, SEMA3A, SIX6, SOX2,
TAC3, TACR3, WDR11
